# Gtf2b (general transcription factor IIB)

Organism: Mus musculus
Source: RegNetwork

Targets (40):
Gtf2h3, Taf6, Taf9, Polr2e, Pold1, Tbp, Gmnn, Taf4, Polr2f, Gtf2f2, Foxp3, Gtf2e1, Polr3a, Polr2i, Cdk7, Crebbp, Ccnh, Polr2h, Ssu72, Ercc3, Vdr, Spata24, Polr2b, Gtf2f1, Polr2d,
Gtf2a1, Pelo, Cfap20, Sdha, Mnat1, Polr2l, Taf1, Polr2j, Gtf2h4, Tbpl2, Otc, Polr2g, Polr2k, Gpbp1, Ercc2
